# NPAS2 (neuronal PAS domain protein 2)

Organism: Homo sapiens
Source: TFLink, small-scale evidence

Targets (4):
- PER1 (period circadian regulator 1): inferred by curator [KEGG_via_DoRothEA, TRRUST]; PMID 17660446, 29087512, 27899662
- PER2 (period circadian regulator 2): inferred by curator [KEGG_via_DoRothEA, TRRUST]; PMID 17660446, 29087512, 27899662
- CRY2 (cryptochrome circadian regulator 2): inferred by curator [KEGG_via_DoRothEA, TRRUST]; PMID 17660446, 29087512, 27899662
- CRY1 (cryptochrome circadian regulator 1): inferred by curator [KEGG_via_DoRothEA, TRRUST]; PMID 17660446, 29087512, 27899662
